Organism: Homo sapiens
Source: Enrichr library Rummagene transcription factors
Set type: gene sets mined from supplementary tables of open-access papers
Resource: https://rummagene.com/

Genes (144):
NPAT, MMUT, CEP89, NUDT1, TMEM167A, NUMA1, EME1, BORA, KIF4A, MFSD11, AFMID, NDC80, KIF18A, SMC4, PRPF38A, TRMT6, MCM8, TRIP13, PARG, TMEM258, XPC, PMEL, MZT1, DTL, MRPL13,
DCTN5, PTRHD1, MRPS11, INTS7, NCAPG, ATM, CENPO, DNAAF10, RARS2, NOL8, CSTF1, CWC15, PSMG2, RAD1, NUDCD2, MTBP, KIF24, KDM4D, PEX3, FBXO8, GEN1, EFCAB7, DZIP3, KIF20A, ORC3,
ADAT2, TRMT13, PALB2, LRRC49, CENPQ, METTL15, CENPP, ERI2, LSM3, H3C14, HAUS8, SMC6, HSP90B2P, XRCC4, GOLT1B, H2AC4, CDK2, H2AC19, BRIX1, CIP2A, H2AC18, CHEK2, BRD8, HSCB, FOXRED1,
ZWILCH, WDR62, RPL4, ZFPL1, HSP90B1, SRPRA, H2BC11, ZCCHC17, CDCA5, CEP76, HIRIP3, KDM4F, FANCB, HMMR, H2AC12, H3C13, GLA, TIMM23, FOXM1, HNRNPH2, RNF121, H3C2, H2AC20, SNRPD2, METTL15P1,
H2AC8, MRM2, SRSF2, ITGB3BP, NUDT2, MLH1, H2BC5, OIP5, EPM2AIP1, TIMM23B, PNO1, PDZD11, SASS6, AURKA, QPCTL, BRD9, IFT80, DNAJC24, MRE11, UCHL5, ORC1, ANKRD49, FEN1, MYO9B, MOSPD2,
H2AC7, MRPL46, KIF4B, KDM4E, H2BC13, FAAP24, RECQL, CENPK, METTL4, RO60, SNRNP40, INO80E, PPWD1, RHNO1, NUSAP1, H3C15, TK1, CEP44, MRPL27

Gene set: PMC3874167-supp Gkt849 Supplement Table S1.xls-DREAM - Unclear TSS affiliation-Gene Name KCNIP3
Study: PMC3874167
